# double-stranded RNA binding

Organism: Sus scrofa
Source: Gene Ontology annotations
Aspect: molecular function
Evidence codes: IBA biological aspect of ancestor; IEA electronic annotation; ISS sequence or structural similarity

Binding to double-stranded RNA.

Genes annotated directly (5):
- ILF3 (interleukin enhancer binding factor 3): enables, IEA; IBA
- OAS1 (2'-5'-oligoadenylate synthetase 1): enables, IBA; IEA; ISS
- PRKRIP1 (PRKR interacting protein 1): enables, IEA; IBA
- RIGI (RNA sensor RIG-I): enables, IBA; IEA; ISS
- TARBP2 (TARBP2 subunit of RISC loading complex): enables, IEA; IBA

Genes annotated directly: enables, IBA (9):
OASL, ADAD1, ADAD2, ADARB2, ZFR2, ADAR, ZFR, STRBP, DGCR8

Genes annotated directly: enables, IEA (22):
SUPV3L1 EIF2AK2 YRDC TFRC LOC102165761 MYH4 TLR7 TLR8 TLR3 DHX9 DUS2 WHR1 DICER1 HSPD1 DHX35 DDX21 EIF4A1 MBNL1 DHX15 RFTN1 DHX30 MRPL44

Genes annotated directly: enables, IBA; IEA (14):
STAU2 DHX33 ZNF346 SIDT1 PRKRA ILF2 APTX SIDT2 DDX60 IFIH1 DHX58 OAS2 RC3H1 RC3H2

Identifier: GO:0003725
Synonyms: dsRNA binding
Parent terms: is a RNA binding
